GO term: stem cell division
Species: Drosophila melanogaster
Database: Gene Ontology annotations
Description: The self-renewing division of a stem cell. A stem cell is an undifferentiated cell, in the embryo or adult, that can undergo unlimited division and give rise to one or several different cell types.
Identifier: GO:0017145
Synonyms: stem cell renewal
Parent terms: is a cell division
Child terms with annotated genes: germ-line stem cell division (41); somatic stem cell division (2); asymmetric stem cell division (26); symmetric stem cell division (5)
Aspect: biological process
Evidence codes: IEA electronic annotation; IMP mutant phenotype

Genes annotated directly (5):
- CG15715 (uncharacterized protein): acts upstream of positive effect, IMP (occurs in FBbt:00005146) PMID:41298547 | involved in, IEA
- CG18081 (uncharacterized protein): acts upstream of positive effect, IMP (occurs in FBbt:00005146) PMID:41298547 | involved in, IEA
- Smn (survival motor neuron): involved in, IMP (occurs in neuroblast (sensu Vertebrata); occurs in larval stage; occurs in male germ line stem cell) PMID:21490958
- Stat92E (Signal-transducer and activator of transcription protein at 92E): involved in, IMP PMID:11752575
- upd1 (unpaired 1): involved in, IMP PMID:11752575

Further genes annotated to more specific terms (46):
ALiX Alms1a asp aurB bam bgcn BoYb chico dally Dcr-1 dpp eff egg eIF4A fs(1)Yb InR l(2)gd1 lin-28 loqs Mad mad2 Med Mgtor mir-278 mir-7
Mps1 msi pelo pie piwi put Rab11 Sara sax shg shrb SoYb stwl Su(var)3-9 tkv tut twin wake wcd zfh1 Zfrp8
